Transcription factor: THAP11 (THAP domain containing 11)
Species: Homo sapiens
Database: ChEA3 tissue library, skin
Content: genes co-expressed with the factor in samples of this tissue

Co-expressed genes (300):
KLHDC3, MAF1, TBL3, CYC1, MRPS34, VPS51, POLDIP2, EDC4, SNRPB, MACROD1, XAB2, RP11-80H5.5, SENP3, ZNF205, SCAP, SPATA2L, AAMP, MAZ, TRIM28, TUFM, IRF2BP1, APH1A, TAF6L, ADRM1, HDHD5,
MIF, SGTA, FKBP8, PSMD3, BTBD2, IMP3, NELFB, UBE2M, TTLL12, ZNF787, THOP1, ZMYND19, USP5, STRN4, OAZ1, KCTD17, KLHL25, PFKL, SLC25A1, TPRN, DOHH, HACL2, DUS3L, RBM42, PRMT1,
MTCH1, ZNF653, KEAP1, UBE2J2, SF3A2, SLC52A2, PIGQ, PDXP, COPE, TOMM40, DDX54, UBE2S, PTPA, PES1, STUB1, LLGL1, FBXL19, RPL18, TMEM250, E2F4, WDR18, PPP1CA, DHX30, STK11, INO80E,
CDK4, RALY, ATAD3A, EIF4A3, PPAN, UPF1, DCAF15, GUCD1, TP53I13, TEAD4, DGCR2, FZR1, ABHD12, CDC34, GRWD1, PARD6A, EIF3G, DYNC2I2, ARMC6, TELO2, PIAS4, CNNM3, RCE1, PRPF19, U2AF2,
TSEN34, ALYREF, HSF1, SDHAF1, MBD3, SBF1, TRPC4AP, FAAP100, BAG6, CTDP1, TAB1, OGFR, GPS1, PTGES2, TMUB1, CHMP1A, CSNK1G2, ADAT3, SMARCD2, FBXW5, PPP2R1A, CLPTM1L, EIF5A, GFER, PPP4C,
TMEM259, ZNHIT2, STARD3, HIRA, TRAF7, ISOC2, PPP5C, DGKZ, RRP7A, MRPL4, EEFSEC, LIG1, GNB2, PELI3, BORCS6, WDR46, RNF40, PEX10, MED24, CENPB, POLD1, FBF1, FAU, RNF126, CCHCR1,
CDIPT, PSKH1, CAPN15, GTPBP6, DDB1, TRIR, NEURL4, KATNB1, NR2F6, SPINDOC, RPS7, USP19, TMEM129, RANGAP1, DHX37, PUF60, UBAC1, RAB35, CLUH, MRPL23, UQCRFS1, WDR5, ECSIT, CCDC86, SAMD1,
NFKBIL1, C1QBP, REPIN1, H2AX, CD2BP2, AP1B1, UBTD1, MCM5, CASKIN2, ARL6IP4, RPL8, CDK16, INTS5, AXIN1, THEM6, ESRRA, MRPL12, SCYL1, MAP2K2, EEF2, PAQR4, ARF5, SLC4A2, BCKDK, CCDC106,
SF3A1, IL17RC, THAP4, BAHD1, NME2, SIGMAR1, BSG, MTA2, UCK1, VARS1, GET3, LRFN4, LEMD2, VPS4A, SLC66A2, GPR137, CHCHD2, KHSRP, RPL29, ELK1, CHLSN, REXO1, LSM4, DHRS13, ZFTRAF1,
MYBL2, LRRC45, SCRIB, LONP1, RCC1L, CCT7, ACD, CFL1, TMEM198, BABAM1, SMARCB1, AIP, LMAN2, MED16, CHTF8, RPL7A, ATXN7L3, CORO1B, MRPL37, RPS15, MIB2, PHB1, RPUSD1, CLTA, DDX49,
RPL13, GLTPD2, SCAND1, TBC1D9B, POR, PPP1R14B, LMNB2, RPS10, NCLN, GPATCH3, ATG4D, MPDU1, KAT5, EEF1D, PEX5, RABL6, WRNIP1, ZBTB45, GRK6, TSNARE1, RAC3, NDOR1, PRELID1, CIZ1, RUVBL2,
CDCA5, RPLP0, TRABD, SCAF1, COX8A, POLRMT, SLC35B2, ABHD17A, RAB1B, EIF3B, NLE1, WDR45B, TRMT61A, SLC25A6, ACO2, INTS15, SART1, INTS1, RPL35, TAOK2, FARSA, NAPA, CALM3, RP11-5A19.5, MCM2
